Organism: Rattus norvegicus
Source: PANTHER Pathway, Enrichment Map gene sets
Note: members projected from human orthologs

Genes (9):
Dscaml1, Dtymk, Nme1, Nme2, Nme3, Nme4, Rrm2, Rrm2b, Tyms

Pathway: De novo pyrimidine deoxyribonucleotide biosynthesis
Identifier: P02739
